drug metabolic process
Homo sapiens, Harmonizome dataset GO Biological Process Annotations 2015

The chemical reactions and pathways involving a drug, a substance used in the diagnosis, treatment or prevention of a disease; as used here antibiotic substances (see antibiotic metabolism) are considered to be drugs, even if not used in medical or veterinary practice. (Gene Ontology, GO_0017144)

Link: http://amigo.geneontology.org/amigo/term/GO:0017144
Set type: biological process

Genes (42):
- CYP2F1 (cytochrome P450 family 2 subfamily F member 1)
- UGT1A7 (UDP glucuronosyltransferase family 1 member A7)
- CYP2E1 (cytochrome P450 family 2 subfamily E member 1)
- CYP2B6 (cytochrome P450 family 2 subfamily B member 6)
- EPHX2 (epoxide hydrolase 2)
- CYP2S1 (cytochrome P450 family 2 subfamily S member 1)
- CYP1A1 (cytochrome P450 family 1 subfamily A member 1)
- FMO1 (flavin containing dimethylaniline monoxygenase 1)
- GUK1 (guanylate kinase 1)
- CYP2A7 (cytochrome P450 family 2 subfamily A member 7)
- CYP2A13 (cytochrome P450 family 2 subfamily A member 13)
- CYP2U1 (cytochrome P450 family 2 subfamily U member 1)
- NOS1 (nitric oxide synthase 1)
- FMO4 (flavin containing dimethylaniline monoxygenase 4)
- NT5C2 (5'-nucleotidase, cytosolic II)
- CYP2J2 (cytochrome P450 family 2 subfamily J member 2)
- FMO3 (flavin containing dimethylaniline monoxygenase 3)
- CYP4F2 (cytochrome P450 family 4 subfamily F member 2)
- CYP2D6 (cytochrome P450 family 2 subfamily D member 6 (gene/pseudogene))
- CYP2C18 (cytochrome P450 family 2 subfamily C member 18)
- CYP1A2 (cytochrome P450 family 1 subfamily A member 2)
- MAPDA (N6-Methyl-AMP deaminase)
- FMO2 (flavin containing dimethylaniline monoxygenase 2)
- BCHE (butyrylcholinesterase)
- UGT1A1 (UDP glucuronosyltransferase family 1 member A1)
- CYP3A5 (cytochrome P450 family 3 subfamily A member 5)
- CYP4F12 (cytochrome P450 family 4 subfamily F member 12)
- CYP3A4 (cytochrome P450 family 3 subfamily A member 4)
- PCK1 (phosphoenolpyruvate carboxykinase 1)
- CYP4B1 (cytochrome P450 family 4 subfamily B member 1)
- DPEP1 (dipeptidase 1)
- VKORC1 (vitamin K epoxide reductase complex subunit 1)
- CBR1 (carbonyl reductase 1)
- CAD (carbamoyl-phosphate synthetase 2, aspartate transcarbamylase, and dihydroorotase)
- CYP2R1 (cytochrome P450 family 2 subfamily R member 1)
- CYP2W1 (cytochrome P450 family 2 subfamily W member 1)
- ADH1A (alcohol dehydrogenase 1A (class I), alpha polypeptide)
- CYP2C8 (cytochrome P450 family 2 subfamily C member 8)
- CYP2C19 (cytochrome P450 family 2 subfamily C member 19)
- CYP2C9 (cytochrome P450 family 2 subfamily C member 9)
- NR1I2 (nuclear receptor subfamily 1 group I member 2)
- CYP2A6 (cytochrome P450 family 2 subfamily A member 6)
